# Hepatitis C virus genotype 4 E2 protein

Organism: Homo sapiens
Source: Enrichr library Virus-Host PPI P-HIPSTer 2020
Set type: human proteins that interact, or are predicted to interact, with a virus or viral protein
Resource: http://phipster.org/

Genes (12):
RB1, SRC, IGSF9, FN1, CTLA4, ATM, GRB2, STAT1, BRCA1, TRGV3, ESR1, SIRPB2
